Set: running
Species: Homo sapiens
Database: Harmonizome dataset GeneRIF Biological Term Annotations
Set type: biological term
Association: gene-biological term associations from literature-supported statements describing functions of genes
Measurement: association by literature curation

Genes (24):
NPPB OXT BRCA1 COL5A1 ACE FNDC5 HSPB2 TP53 BCL2 APOA1 HAMP DCN LMNA AQP1 BAD CHGA LCN2 BAX HMOX1 GH1 HSPA4 SCD AVP HTT
